# LINC01962

Organism: Homo sapiens
Source: Enrichr library lncHUB lncRNA Co-Expression
Set type: genes whose expression correlates most with the named gene across public RNA-seq samples
Resource: https://amp.pharm.mssm.edu/lnchub/

Genes (100):
- C19orf25 (chromosome 19 open reading frame 25)
- NDUFB10 (NADH:ubiquinone oxidoreductase subunit B10)
- C16orf95 (chromosome 16 open reading frame 95)
- PEX11G (peroxisomal biogenesis factor 11 gamma)
- CLDND2 (claudin domain containing 2)
- ARIH2OS (ARIH2 opposite strand lncRNA)
- ETFB (electron transfer flavoprotein subunit beta)
- MYL5 (myosin light chain 5)
- FIS1 (fission, mitochondrial 1)
- BNIP1 (BCL2 interacting protein 1)
- MRPL46 (mitochondrial ribosomal protein L46)
- SIRT6 (sirtuin 6)
- UQCRQ (ubiquinol-cytochrome c reductase complex III subunit VII)
- TPGS1 (tubulin polyglutamylase complex subunit 1)
- NDUFB2 (NADH:ubiquinone oxidoreductase subunit B2)
- OGFOD2 (2-oxoglutarate and iron dependent oxygenase domain containing 2)
- HSD17B8 (hydroxysteroid 17-beta dehydrogenase 8)
- ATP5F1D (ATP synthase F1 subunit delta)
- YBEY (ybeY metalloendoribonuclease)
- HEXIM2 (HEXIM P-TEFb complex subunit 2)
- SRA1 (steroid receptor RNA activator 1)
- EIF4EBP3 (eukaryotic translation initiation factor 4E binding protein 3)
- NUDT18 (nudix hydrolase 18)
- TIMM13 (translocase of inner mitochondrial membrane 13)
- AIP (AHR interacting HSP90 co-chaperone)
- ZFAND2B (zinc finger AN1-type containing 2B)
- SDHAF1 (succinate dehydrogenase complex assembly factor 1)
- MBLAC1 (metallo-beta-lactamase domain containing 1)
- PRADC1 (protease associated domain containing 1)
- APRT (adenine phosphoribosyltransferase)
- CHMP6 (charged multivesicular body protein 6)
- BLOC1S1 (biogenesis of lysosomal organelles complex 1 subunit 1)
- ENDOG (endonuclease G)
- MRPL54 (mitochondrial ribosomal protein L54)
- MPND (MPN domain containing)
- MRPL23 (mitochondrial ribosomal protein L23)
- NDUFS7 (NADH:ubiquinone oxidoreductase core subunit S7)
- SCRN2 (secernin 2)
- ABHD14B (abhydrolase domain containing 14B)
- DNPH1 (2'-deoxynucleoside 5'-phosphate N-hydrolase 1)
- RPP25L (ribonuclease P/MRP subunit p25 like)
- TMEM208 (transmembrane protein 208)
- PEX39 (peroxisomal biogenesis factor 39)
- FBXL15 (F-box and leucine rich repeat protein 15)
- SIL1 (SIL1 nucleotide exchange factor)
- UQCR11 (ubiquinol-cytochrome c reductase, complex III subunit XI)
- ANTKMT (adenine nucleotide translocase lysine methyltransferase)
- MRPL34 (mitochondrial ribosomal protein L34)
- RNF113A (ring finger protein 113A)
- C19orf73 (chromosome 19 open reading frame 73)
- PIGBOS1 (PIGB opposite strand 1)
- CIAO2B (cytosolic iron-sulfur assembly component 2B)
- COX4I1 (cytochrome c oxidase subunit 4I1)
- CDPF1 (cysteine rich DPF motif domain containing 1)
- NDUFAF8 (NADH:ubiquinone oxidoreductase complex assembly factor 8)
- COX14 (cytochrome c oxidase assembly factor COX14)
- NDUFA2 (NADH:ubiquinone oxidoreductase subunit A2)
- ETV2 (ETS variant transcription factor 2)
- SMDT1 (single-pass membrane protein with aspartate rich tail 1)
- GFER (growth factor, augmenter of liver regeneration)
- ARL6IP4 (ARF like GTPase 6 interacting protein 4)
- CLPP (caseinolytic mitochondrial matrix peptidase proteolytic subunit)
- ACSF3 (acyl-CoA synthetase family member 3)
- SURF1 (SURF1 cytochrome c oxidase assembly factor)
- SGF29 (SAGA complex associated factor 29)
- NDUFB1 (NADH:ubiquinone oxidoreductase subunit B1)
- CCDC61 (coiled-coil domain containing 61)
- MICOS13 (mitochondrial contact site and cristae organizing system subunit 13)
- ATOX1 (antioxidant 1 copper chaperone)
- DNAJC17 (DnaJ heat shock protein family (Hsp40) member C17)
- UQCC5 (ubiquinol-cytochrome c reductase complex assembly factor 5)
- NDUFB8 (NADH:ubiquinone oxidoreductase subunit B8)
- KGD4 (alpha-ketoglutarate dehydrogenase subunit 4)
- NDUFA13 (NADH:ubiquinone oxidoreductase subunit A13)
- GCHFR (GTP cyclohydrolase I feedback regulator)
- MRPL41 (mitochondrial ribosomal protein L41)
- MCRIP2 (MAPK regulated corepressor interacting protein 2)
- RILP (Rab interacting lysosomal protein)
- MPG (N-methylpurine DNA glycosylase)
- ATP5MGL (ATP synthase membrane subunit g like)
- FAM174C (family with sequence similarity 174 member C)
- ALKBH7 (alkB homolog 7, RNA demethylase)
- HINT2 (histidine triad nucleotide binding protein 2)
- BORCS6 (BLOC-1 related complex subunit 6)
- HDDC3 (HD domain containing 3)
- REX1BD (required for excision 1-B domain containing)
- TRAPPC2L (trafficking protein particle complex subunit 2L)
- PLEKHJ1 (pleckstrin homology domain containing J1)
- PEX16 (peroxisomal biogenesis factor 16)
- COX7C (cytochrome c oxidase subunit 7C)
- MMAB (metabolism of cobalamin associated B)
- COMMD4 (COMM domain containing 4)
- ZNF688 (zinc finger protein 688)
- TXN2 (thioredoxin 2)
- TZMP1 (transition zone microprotein 1)
- LSMEM2 (leucine rich single-pass membrane protein 2)
- ECI1 (enoyl-CoA delta isomerase 1)
- TEX264 (testis expressed 264, ER-phagy receptor)
- ATP5IF1 (ATP synthase inhibitory factor subunit 1)
- ZNF524 (zinc finger protein 524)
